Gene-disease associations from all sources, text mining included, DisGeNET
Organism: Homo sapiens
Each line gives the genes, then the name.

ILF3, TNFSF13B -> BAFF polymorphism
ASXL3 -> BAINBRIDGE-ROPERS SYNDROME
SYT1 -> BAKER-GORDON SYNDROME
CDR3 -> BALT lymphoma
EML1, DCX, PAFAH1B1, PIK3R2, DEPDC5 -> BAND HETEROTOPIA
BAP1 -> BAP1 tumor predisposition syndrome
ACTG1 -> BARAITSER-WINTER SYNDROME 2
XYLT1, GGCT -> BARATELA-SCOTT SYNDROME
MKKS, CCDC28B, ARL6 -> BARDET-BIEDL SYNDROME 1, MODIFIER OF
BBS2 -> BARDET-BIEDL SYNDROME 1/2, DIGENIC
BBS7 -> BARDET-BIEDL SYNDROME 1/7, DIGENIC
BBS10 -> BARDET-BIEDL SYNDROME 10
TRIM32, ASTN2, PRKN, MUL1, CBLL2 -> BARDET-BIEDL SYNDROME 11
BBS12 -> BARDET-BIEDL SYNDROME 12
WDPCP -> BARDET-BIEDL SYNDROME 12, MODIFIER OF
MKS1, LPO -> BARDET-BIEDL SYNDROME 13
CEP290, TMEM67 -> BARDET-BIEDL SYNDROME 14 (disorder)
TMEM67 -> BARDET-BIEDL SYNDROME 14, MODIFIER OF
WDPCP -> BARDET-BIEDL SYNDROME 15
SDCCAG8 -> BARDET-BIEDL SYNDROME 16
LZTFL1 -> BARDET-BIEDL SYNDROME 17
BBIP1 -> BARDET-BIEDL SYNDROME 18
IFT27 -> BARDET-BIEDL SYNDROME 19
BBS2, MKKS -> BARDET-BIEDL SYNDROME 2/6, DIGENIC
IFT74 -> BARDET-BIEDL SYNDROME 20
C8orf37, C8orf37-AS1 -> BARDET-BIEDL SYNDROME 21
BBS5, MYO3B -> BARDET-BIEDL SYNDROME 5
MKKS -> BARDET-BIEDL SYNDROME 6
BBS10 -> BARDET-BIEDL SYNDROME 6/10, DIGENIC
BBS7 -> BARDET-BIEDL SYNDROME 7
TTC8 -> BARDET-BIEDL SYNDROME 8
BBS9 -> BARDET-BIEDL SYNDROME 9
CTHRC1 -> BARRETT ESOPHAGUS/ESOPHAGEAL ADENOCARCINOMA
BSND -> BARTTER SYNDROME, TYPE 4A
CLCNKA, CLCNKB -> BARTTER SYNDROME, TYPE 4B
CLCNKA, CLCNKB -> BARTTER SYNDROME, TYPE 4B, NEONATAL, WITH SENSORINEURAL DEAFNESS
CLCNKB -> BARTTER SYNDROME, TYPE 4B, WITH SENSORINEURAL DEAFNESS
MAGED2 -> BARTTER SYNDROME, TYPE 5, ANTENATAL, TRANSIENT
PTCH2, CCNH, PTCH1, RASA1, SMO -> BASAL CELL CARCINOMA, SOMATIC
PTCH1, RASA1, CCNH -> BASAL CELL CARCINOMA, SUSCEPTIBILITY TO, 1
